Organism: Caenorhabditis elegans
Source: WormBase anatomy annotations

Genes expressed here (3):
- egl-18 (Putative transcription factor egl-18): WBPaper00004833
- hcp-3 (Histone H3-like centromeric protein hcp-3): uncertain, WBPaper00005281
- elt-6 (Transcription factor elt-6): WBPaper00004833

Genes expressed here: WBPaper00040986 (9):
pha-4 R144.3 cnd-1 dhhc-10 saeg-2 rad-54.L2 nhr-49 dsl-1 myrf-2

Structure: ABaraaappa
embryonic cell
Identifier: WBbt:0006437
Parent terms: is a embryonic cell
